# positive regulation of endothelial cell differentiation (GO:0045603)

Organism: Mus musculus
Source: miEAA, GO Annotations indirect mature

microRNAs (31):
mmu-miR-106b-5p, mmu-miR-124-3p, mmu-miR-129-5p, mmu-miR-139-5p, mmu-miR-146a-3p, mmu-miR-146a-5p, mmu-miR-146b-5p, mmu-miR-17-5p, mmu-miR-185-5p, mmu-miR-1912-3p, mmu-miR-200a-3p, mmu-miR-203-5p, mmu-miR-20a-5p, mmu-miR-3072-3p, mmu-miR-324-3p, mmu-miR-329-3p, mmu-miR-344d-3p, mmu-miR-344e-3p, mmu-miR-34a-3p, mmu-miR-34a-5p, mmu-miR-34c-5p, mmu-miR-362-3p, mmu-miR-380-3p, mmu-miR-410-3p, mmu-miR-434-3p,
mmu-miR-5101, mmu-miR-669b-5p, mmu-miR-680, mmu-miR-690, mmu-miR-758-3p, mmu-miR-9-5p
